HMGA1 (Homo sapiens): relations recorded in curated interaction databases

HMGA1 interacts with ABCC8 (IntAct/BioGRID) [PMID 30021884]; ACACB (IntAct/BioGRID) [PMID 30021884]; ACE2 (BioGRID) [PMID 36057605]; ACTL6A (BioGRID) [PMID 35271311]; ADCK1 (IntAct/BioGRID) [PMID 30021884]; AGR2 (BioGRID) [PMID 30575818]; AGRN (BioGRID) [PMID 29872149]; AHCTF1 (BioGRID) [PMID 35271311]; AKAP9 (IntAct/BioGRID) [PMID 30021884]; AKT1S1 (BIND) [PMID 15924147]; ANAPC7 (BioGRID) [PMID 35271311]; ANLN (BioGRID) [PMID 31586073]; ANXA1 (IntAct/BioGRID) [PMID 18850631]; ANXA2 (IntAct/BioGRID) [PMID 18850631]; AP4M1 (IntAct/BioGRID) [PMID 26496610]; APEX1 (IntAct/BioGRID) [PMID 18850631]; APP (BioGRID) [PMID 21244100]; ARHGEF10 (IntAct/BioGRID) [PMID 30021884]; ARR3 (IntAct/BioGRID) [PMID 30021884]; ASH2L (BioGRID) [PMID 35271311]; ASXL2 (BioGRID) [PMID 35271311]; ATF2 (BioGRID/HPRD) [PMID 10357819]; ATG16L1 (BioGRID) [PMID 30196744]; ATG7 (BioGRID) [PMID 35831314]; ATXN3L (IntAct/BioGRID) [PMID 30021884].
HMGA1 interacts with BANF1 (BioGRID) [PMID 19759913, 35271311]; BARD1 (BioGRID) [PMID 35271311]; BAX (BIND) [PMID 15924147]; BAZ1A (BioGRID) [PMID 35271311]; BAZ1B (BioGRID) [PMID 35271311]; BBC3 (BIND) [PMID 15924147]; BCOR (BioGRID) [PMID 35271311]; BLTP3A (IntAct/BioGRID) [PMID 30021884]; BLVRB (BIND) [PMID 15924147]; BMAL1 (IntAct/BioGRID) [PMID 30021884]; BMI1 (IntAct/BioGRID) [PMID 34316702, 35271311]; BRD4 (BioGRID) [PMID 31239290, 32416067]; BRD7 (BioGRID) [PMID 35271311]; BTF3 (BioGRID) [PMID 33644029]; C1QBP (BioGRID) [PMID 32877691, 33961781]; CABIN1 (BioGRID) [PMID 33961781]; CAMK2A (IntAct/BioGRID) [PMID 31980649]; CAMSAP1 (IntAct/BioGRID) [PMID 30021884]; CAVIN4 (IntAct/BioGRID) [PMID 30021884]; CBX1 (BioGRID) [PMID 35271311]; CBX2 (BioGRID) [PMID 35271311]; CBX3 (BioGRID) [PMID 34079125, 35271311]; CBX5 (BioGRID) [PMID 35271311]; CBX7 (BioGRID) [PMID 22214847]; CCDC71 (BioGRID) [PMID 34780483].
HMGA1 interacts with CD209 (BIND) [PMID 15924147]; CD274 (BioGRID) [PMID 30776481]; CD72 (IntAct/BioGRID) [PMID 30021884]; CDC14B (IntAct/BioGRID) [PMID 27880917]; CDC26 (BioGRID) [PMID 35271311]; CDC27 (BioGRID) [PMID 35271311]; CDC42EP5 (BIND) [PMID 15924147]; CDK1 (IntAct/BioGRID/HPRD) [PMID 1939057, 9341202, 11034995, 17960875]; CDK2 (BioGRID) [PMID 21319273]; CDK8 (IntAct/BioGRID) [PMID 32707033]; CEBPB (IntAct/BioGRID/HPRD) [PMID 12665574]; CENPA (BioGRID) [PMID 34079125]; CFAP46 (IntAct/BioGRID) [PMID 30021884]; CHAMP1 (BioGRID) [PMID 35271311]; CHD1 (BioGRID) [PMID 18817785]; CHD4 (BioGRID) [PMID 35271311]; CHMP4B (BioGRID) [PMID 31586073]; CHRAC1 (BioGRID) [PMID 35271311]; CIT (BioGRID) [PMID 31586073]; CMTR1 (BioGRID) [PMID 30320910]; CNBD1 (IntAct/BioGRID) [PMID 30021884]; CNOT3 (BIND) [PMID 15924147]; COL13A1 (IntAct/BioGRID) [PMID 30021884]; CREB1 (IntAct/BioGRID) [PMID 25609649]; CREBBP (BioGRID/HPRD) [PMID 9809067, 10428834, 10428837].
HMGA1 interacts with CSNK2A1 (IntAct/BioGRID/HPRD) [PMID 11034995, 22113938]; CSNK2A2 (HPRD) [PMID 11034995]; CTR9 (BioGRID) [PMID 35271311]; CUL3 (BioGRID) [PMID 35271311]; CUL7 (BioGRID) [PMID 24711643, 31343991]; CWC27 (IntAct/BioGRID) [PMID 18850631]; CYTH2 (BIND) [PMID 15924147]; DCPS (BioGRID) [PMID 29478914]; DDA1 (BioGRID) [PMID 37689310]; DDB1 (BioGRID) [PMID 35271311]; DNAJC8 (IntAct/BioGRID) [PMID 18850631]; DPP9 (BIND) [PMID 15924147]; DPPA4 (BioGRID) [PMID 26687479]; DPY30 (BioGRID) [PMID 35271311]; DSP (IntAct/BioGRID) [PMID 30021884]; E2F4 (BioGRID) [PMID 35253629]; ECT2 (BioGRID) [PMID 31586073]; ECT2L (IntAct/BioGRID) [PMID 30021884]; EED (BioGRID) [PMID 35271311]; EFTUD2 (BioGRID) [PMID 28515276]; EGFR (BioGRID) [PMID 28065597]; EIF2S2 (IntAct/BioGRID) [PMID 18850631]; ELF1 (BioGRID/HPRD) [PMID 7862168]; ELP2 (IntAct/BioGRID) [PMID 30021884]; EMC2 (IntAct/BioGRID) [PMID 26496610].
HMGA1 interacts with ERCC1 (BIND) [PMID 15924147]; ERCC2 (BIND) [PMID 15924147]; EWSR1 (IntAct/BioGRID/HPRD) [PMID 16189514]; EZH2 (BioGRID) [PMID 27634302, 35163710, 35271311]; FANCD2 (BioGRID) [PMID 31180492]; FBP1 (BioGRID) [PMID 32041737]; FBXO38 (IntAct/BioGRID) [PMID 30021884]; FKBP3 (BioGRID) [PMID 24981860]; FN1 (IntAct/BioGRID) [PMID 19738201]; FOLR1 (BioGRID) [PMID 34185411]; FOSB (BIND) [PMID 15924147]; FOXA1 (IntAct/BioGRID) [PMID 25609649, 30572598]; FOXE1 (IntAct/BioGRID) [PMID 25609649]; FUT3 (BIND) [PMID 15924147]; FYN (IntAct/BioGRID) [PMID 31980649]; G3BP1 (BioGRID) [PMID 26777405]; GDF15 (BIND) [PMID 15924147]; GIPC1 (BIND) [PMID 15924147]; GPC1 (BioGRID) [PMID 27576135]; GPI (BIND) [PMID 15924147]; GRSF1 (BioGRID) [PMID 32877691]; GTF2F2 (IntAct/BioGRID) [PMID 18850631]; GTF2H3 (IntAct/BioGRID) [PMID 30021884]; H1-0 (BioGRID) [PMID 35271311]; H1-10 (BioGRID) [PMID 35271311].
HMGA1 interacts with H1-2 (BioGRID) [PMID 35271311]; H1-3 (IntAct/BioGRID) [PMID 30021884, 35271311]; H1-5 (IntAct/BioGRID) [PMID 30021884]; H2AC11 (BioGRID) [PMID 33961781]; H2AC12 (IntAct/BioGRID) [PMID 30021884]; H2AC13 (BioGRID) [PMID 33961781]; H2AC15 (BioGRID) [PMID 33961781]; H2AC16 (BioGRID) [PMID 33961781]; H2AC17 (BioGRID) [PMID 33961781]; H2AC18 (BioGRID) [PMID 35271311]; H2AC19 (BioGRID) [PMID 35271311]; H2AC21 (IntAct/BioGRID) [PMID 30021884, 33961781, 35271311]; H2AC4 (IntAct/BioGRID) [PMID 30021884]; H2AC6 (BioGRID) [PMID 35271311]; H2AC8 (IntAct/BioGRID) [PMID 30021884]; H2AX (BioGRID) [PMID 33961781]; H2AZ1 (BioGRID) [PMID 35271311]; H2BC10 (BioGRID) [PMID 34079125]; H2BC12L (IntAct/BioGRID) [PMID 30021884]; H2BC13 (BioGRID) [PMID 35271311]; H2BC18 (IntAct/BioGRID) [PMID 30021884]; H2BC20P (IntAct/BioGRID) [PMID 30021884]; H2BC21 (IntAct/BioGRID) [PMID 30021884, 35271311]; H2BC4 (BioGRID) [PMID 34079125]; H2BC5 (BioGRID) [PMID 35271311].
HMGA1 interacts with H2BC6 (BioGRID) [PMID 34079125]; H2BC7 (BioGRID) [PMID 34079125]; H2BC8 (BioGRID) [PMID 34079125]; H2BC9 (IntAct/BioGRID) [PMID 30021884]; H3-4 (IntAct/BioGRID) [PMID 30021884]; H3-7 (BioGRID) [PMID 30021884]; H3C1 (IntAct/BioGRID) [PMID 29568061, 34079125]; H3C10 (IntAct/BioGRID) [PMID 29568061, 34079125]; H3C11 (IntAct/BioGRID) [PMID 29568061, 34079125]; H3C12 (IntAct/BioGRID) [PMID 29568061, 34079125]; H3C13 (IntAct) [PMID 30021884]; H3C14 (IntAct) [PMID 30021884]; H3C15 (IntAct) [PMID 30021884]; H3C2 (IntAct/BioGRID) [PMID 29568061, 34079125]; H3C3 (IntAct/BioGRID) [PMID 29568061, 34079125]; H3C4 (IntAct/BioGRID) [PMID 29568061, 34079125]; H3C6 (IntAct/BioGRID) [PMID 29568061, 34079125]; H3C7 (IntAct/BioGRID) [PMID 29568061, 34079125]; H3C8 (IntAct/BioGRID) [PMID 29568061, 34079125]; H4C1 (IntAct/BioGRID) [PMID 30021884, 30804502, 35271311]; H4C11 (IntAct/BioGRID) [PMID 30021884, 30804502, 35271311]; H4C12 (IntAct/BioGRID) [PMID 30021884, 30804502, 35271311]; H4C13 (IntAct/BioGRID) [PMID 30021884, 30804502, 35271311]; H4C14 (IntAct/BioGRID) [PMID 30021884, 30804502, 35271311]; H4C15 (IntAct/BioGRID) [PMID 30021884, 30804502, 35271311].
HMGA1 interacts with H4C16 (IntAct/BioGRID) [PMID 30021884, 30804502, 35271311]; H4C2 (IntAct/BioGRID) [PMID 30021884, 30804502, 35271311]; H4C3 (IntAct/BioGRID) [PMID 30021884, 30804502, 35271311]; H4C4 (IntAct/BioGRID) [PMID 30021884, 30804502, 35271311]; H4C5 (IntAct/BioGRID) [PMID 30021884, 30804502, 35271311]; H4C6 (IntAct/BioGRID) [PMID 30021884, 30804502, 35271311]; H4C8 (IntAct/BioGRID) [PMID 30021884, 30804502, 35271311]; H4C9 (IntAct/BioGRID) [PMID 30021884, 30804502, 35271311]; HCFC1 (BioGRID) [PMID 35271311]; HDAC2 (BioGRID) [PMID 22214847]; HEMGN (BioGRID) [PMID 24740910]; HIC1 (BioGRID) [PMID 27725726]; HIF1A (BioGRID) [PMID 27445976]; HIPK2 (IntAct/HPRD) [PMID 11593421, 17960875]; HIRA (BioGRID) [PMID 33961781]; HMG20A (BioGRID) [PMID 35271311]; HMGB1 (IntAct/BioGRID) [PMID 18850631]; HMGB2 (IntAct/BioGRID) [PMID 18850631]; HMGB3 (IntAct/BioGRID) [PMID 18850631]; HNRNPA1 (IntAct/BioGRID) [PMID 18850631]; HNRNPAB (IntAct/BioGRID) [PMID 18850631]; HNRNPD (IntAct/BioGRID) [PMID 18850631]; HNRNPDL (IntAct/BioGRID) [PMID 18850631]; HNRNPL (IntAct/BioGRID) [PMID 18850631]; HOOK2 (IntAct) [PMID 34882091].
HMGA1 interacts with HP1BP3 (BioGRID) [PMID 35271311]; HPF1 (BioGRID) [PMID 28190768]; HSP90AA1 (BioGRID) [PMID 22939624]; HSP90AB1 (IntAct) [PMID 22939624]; HSPA1A (IntAct/BioGRID) [PMID 18850631]; HSPA1B (IntAct/BioGRID) [PMID 18850631]; HSPA7 (BioGRID) [PMID 18850631]; HTT (IntAct/BioGRID) [PMID 23275563]; ICAM1 (BIND) [PMID 15924147]; IER2 (BIND) [PMID 15924147]; IGF2BP3 (BioGRID) [PMID 35031058]; IKZF1 (BioGRID) [PMID 35583604]; IKZF3 (BioGRID) [PMID 35583604]; IL11 (BIND) [PMID 15924147]; ING5 (BioGRID) [PMID 35271311]; INIP (BioGRID) [PMID 35271311]; INPP5D (IntAct/BioGRID) [PMID 30021884]; INSR (BIND) [PMID 15924147]; INTS3 (BioGRID) [PMID 35271311]; IRF1 (BioGRID/HPRD) [PMID 10357819]; IWS1 (BioGRID) [PMID 35271311]; JMJD6 (BioGRID) [PMID 33684176]; JPH2 (IntAct/BioGRID) [PMID 30021884]; JUN (BioGRID/HPRD) [PMID 10357819, 10428834]; JUNB (BIND) [PMID 15924147].
HMGA1 interacts with JUND (BIND) [PMID 15924147]; KAT2B (BioGRID) [PMID 9809067]; KAT6A (BioGRID) [PMID 35271311]; KAT7 (BioGRID) [PMID 35271311]; KCND1 (IntAct/BioGRID) [PMID 30021884]; KCNJ14 (BIND) [PMID 15924147]; KIF14 (BioGRID) [PMID 31586073]; KIF20A (BioGRID) [PMID 31586073]; KLK3 (BIND) [PMID 15924147]; KPNA3 (BioGRID) [PMID 35271311]; LCOR (BioGRID) [PMID 35271311]; LENG1 (BIND) [PMID 15924147]; LENG8 (BIND) [PMID 15924147]; LENG9 (BIND) [PMID 15924147]; LIG1 (BIND) [PMID 15924147]; LIG3 (BioGRID) [PMID 35271311]; LMNB1 (BioGRID) [PMID 34079125]; LMNB2 (BIND) [PMID 15924147]; MACROH2A1 (BioGRID) [PMID 33961781, 35271311]; MACROH2A2 (BioGRID) [PMID 35271311]; MAFB (BioGRID) [PMID 31822558]; MAP2K1 (IntAct/BioGRID) [PMID 31980649]; MAP2K5 (IntAct/BioGRID) [PMID 32707033]; MAPK1 (BioGRID) [PMID 9341202]; MAPT (IntAct) [PMID 35063084].
HMGA1 interacts with MCM2 (BioGRID) [PMID 35271311]; MCM4 (BioGRID) [PMID 35271311]; MCM6 (BioGRID) [PMID 35271311]; MCM7 (BioGRID) [PMID 35271311]; MDC1 (BioGRID) [PMID 35271311]; MECP2 (BioGRID) [PMID 35271311]; MEIS2 (HPRD) [PMID 11834421]; METAP2 (IntAct/BioGRID) [PMID 18850631]; MRPL11 (BioGRID) [PMID 32877691]; MRPL58 (BioGRID) [PMID 32877691]; MSL1 (BioGRID) [PMID 35271311]; MST1L (IntAct/BioGRID) [PMID 30021884]; MSX2 (BioGRID) [PMID 35356984]; MTA1 (BioGRID) [PMID 35271311]; MTA2 (BioGRID) [PMID 35271311]; MTF2 (BioGRID) [PMID 35271311]; MTRFR (BioGRID) [PMID 32877691]; MYADM (BIND) [PMID 15924147]; MYC (BioGRID) [PMID 29467282, 35013218]; MYCN (BioGRID) [PMID 35013218]; NAA40 (BioGRID) [PMID 33916271, 35271311]; NANOG (BioGRID) [PMID 26687479]; NCDN (BioGRID) [PMID 35271311]; NCL (IntAct/BioGRID) [PMID 18850631]; NCOR2 (BioGRID) [PMID 22207709].
HMGA1 interacts with NDUFA3 (BIND) [PMID 15924147]; NEDD4 (IntAct/BioGRID) [PMID 24981860]; NFATC1 (IntAct/BioGRID) [PMID 25609649]; NFKB1 (BioGRID/HPRD) [PMID 9809067, 10357819]; NFYA (BioGRID/HPRD) [PMID 9388234]; NFYB (HPRD) [PMID 9388234]; NFYC (HPRD) [PMID 9388234]; NKX2-1 (BioGRID) [PMID 28192407]; NOP14 (IntAct/BioGRID) [PMID 30021884]; NPM1 (BioGRID) [PMID 10428834, 16293633, 18850631]; NR2F6 (BIND) [PMID 15924147]; NSD1 (IntAct/BioGRID) [PMID 30021884]; NSD2 (BioGRID) [PMID 35271311]; NUMA1 (BioGRID) [PMID 35271311]; OAZ1 (BIND) [PMID 15924147]; OBSL1 (BioGRID) [PMID 24711643]; OLA1 (IntAct/BioGRID) [PMID 18850631]; OR2C1 (BioGRID) [PMID 24981860]; ORC1 (IntAct/DIP) [PMID 18234858]; ORC2 (IntAct/DIP/BioGRID) [PMID 18234858, 18946490]; ORC6 (IntAct/DIP/BioGRID) [PMID 18234858]; PA2G4 (IntAct/BioGRID) [PMID 18850631]; PABPC1 (IntAct) [PMID 26496610]; PAN2 (BioGRID) [PMID 23398456]; PANX2 (IntAct/BioGRID) [PMID 30021884].
HMGA1 interacts with PARK7 (BioGRID) [PMID 24981860]; PARP1 (BioGRID) [PMID 16204234, 28190768, 35271311]; PARP2 (BioGRID) [PMID 33961781]; PBRM1 (BioGRID) [PMID 35271311]; PBX1 (HPRD) [PMID 11834421]; PCBP1 (IntAct/BioGRID) [PMID 18850631]; PCBP2 (BioGRID) [PMID 18850631]; PCGF1 (BioGRID) [PMID 26687479]; PCLO (IntAct/BioGRID) [PMID 30021884]; PDK1 (IntAct/BioGRID) [PMID 32707033]; PDX1 (HPRD) [PMID 11834421]; PEBP1 (IntAct/BioGRID) [PMID 31980649]; PER2 (BioGRID) [PMID 35122331]; PHF10 (BioGRID) [PMID 35271311]; PHF14 (BioGRID) [PMID 35271311]; PHF3 (IntAct/BioGRID) [PMID 30021884]; PHIP (BioGRID) [PMID 35271311]; PIAS1 (BioGRID) [PMID 34537242]; PIN1 (BIND) [PMID 15924147]; PML (BioGRID) [PMID 10428834]; PNKP (BIND) [PMID 15924147]; POGZ (BioGRID) [PMID 35271311]; POLB (BioGRID) [PMID 35271311]; POLE3 (BioGRID) [PMID 35271311]; POLR2A (BioGRID) [PMID 35271311].
HMGA1 interacts with POU2F1 (BioGRID) [PMID 9823775]; POU2F2 (BioGRID) [PMID 9823775]; POU3F1 (BioGRID/HPRD) [PMID 7791781]; POU5F1 (BioGRID) [PMID 26687479]; PPARG (BioGRID/HPRD) [PMID 10428834, 10428835, 18310298, 22207709]; PPP1R8 (IntAct/BioGRID) [PMID 18850631]; PRC1 (BioGRID) [PMID 31586073]; PRDM16 (BioGRID) [PMID 30462309]; PRKACG (IntAct/BioGRID) [PMID 32707033]; PRKCA (BioGRID) [PMID 9341202, 10889043]; PRKDC (BioGRID) [PMID 35271311]; PRMT6 (IntAct/BioGRID) [PMID 16157300, 16293633]; PRXL2A (IntAct) [PMID 30021884]; PSIP1 (IntAct/BioGRID) [PMID 18850631, 35271311]; PSMC4 (BIND) [PMID 15924147]; PTBP1 (IntAct/BioGRID) [PMID 18850631]; PWWP2A (BioGRID) [PMID 35271311]; PYCR2 (BioGRID) [PMID 35271311]; QPCTL (BIND) [PMID 15924147]; RACGAP1 (IntAct/BioGRID) [PMID 26496610]; RAF1 (BioGRID) [PMID 36244648]; RAI1 (BioGRID) [PMID 35271311]; RALBP1 (IntAct/BioGRID) [PMID 31980649]; RANBP9 (BioGRID) [PMID 35833506]; RARA (BioGRID) [PMID 10428834, 16293633, 18850631].
HMGA1 interacts with RARG (HPRD) [PMID 10428834]; RBBP4 (BioGRID) [PMID 35271311]; RBBP5 (BioGRID) [PMID 35271311]; RBBP7 (BioGRID) [PMID 35271311]; RBFOX2 (IntAct/BioGRID) [PMID 30021884, 34133714]; RBM8A (BioGRID) [PMID 24981860]; RBX1 (BioGRID) [PMID 30349055]; RCC1 (IntAct/BioGRID) [PMID 18850631]; RCOR1 (BioGRID) [PMID 35271311]; RELA (HPRD) [PMID 10357819]; REST (BioGRID) [PMID 27976729]; RFC2 (BioGRID) [PMID 35271311]; RFC5 (BioGRID) [PMID 35271311]; RGS3 (IntAct/BioGRID) [PMID 30021884]; RGS6 (IntAct/BioGRID) [PMID 30021884]; RIF1 (BioGRID) [PMID 35271311]; RN7SK (BioGRID) [PMID 21087998]; RNF123 (BioGRID) [PMID 29676528]; RNF169 (BioGRID) [PMID 35271311]; RNF2 (BioGRID) [PMID 35271311]; RNF214 (IntAct/BioGRID) [PMID 30021884]; RNF4 (HPRD) [PMID 10713105]; ROBO1 (IntAct/BioGRID) [PMID 30021884]; RPS6KA3 (IntAct/BioGRID) [PMID 31980649]; RPS9 (BIND) [PMID 15924147].
HMGA1 interacts with RSF1 (BioGRID) [PMID 35271311]; RUVBL2 (BioGRID) [PMID 35271311]; RXRA (HPRD) [PMID 10428836]; SAFB2 (BioGRID) [PMID 35271311]; SARS2 (BIND) [PMID 15924147]; SCAF11 (BioGRID) [PMID 35271311]; SCOC (BioGRID) [PMID 35271311]; SEMA4F (HPRD) [PMID 16293633]; SEPTIN1 (IntAct/BioGRID) [PMID 30021884]; SIGLEC12 (BIND) [PMID 15924147]; SLFN11 (BioGRID) [PMID 33536335]; SMARCA1 (BioGRID) [PMID 35271311]; SMARCA4 (BioGRID) [PMID 35271311]; SMARCA5 (BioGRID) [PMID 35271311]; SMARCB1 (BioGRID) [PMID 35271311]; SMARCC1 (BioGRID) [PMID 35271311]; SMARCE1 (BioGRID) [PMID 35271311]; SNRPA (BIND) [PMID 15924147]; SNRPD2 (BIND) [PMID 15924147]; SOX6 (IntAct/BioGRID) [PMID 30021884]; SP1 (IntAct/BioGRID/HPRD) [PMID 12665574, 20335021]; SPEN (IntAct/BioGRID) [PMID 30021884]; SPTBN4 (BIND) [PMID 15924147]; SRCAP (BioGRID) [PMID 35271311]; SRF (HPRD) [PMID 9545312].
HMGA1 interacts with SRPK2 (BioGRID) [PMID 26167880]; SRSF9 (BioGRID) [PMID 35271311]; SSB (IntAct/BioGRID) [PMID 18850631]; STAU1 (BioGRID) [PMID 36232890]; STK36 (IntAct/BioGRID) [PMID 32707033]; STRN4 (IntAct/BioGRID) [PMID 30021884]; SUFU (HPRD) [PMID 14611647]; SUPT5H (BioGRID) [PMID 35271311]; SUZ12 (BioGRID) [PMID 35271311]; SYNCRIP (IntAct/BioGRID) [PMID 18850631]; TAX1BP1 (BioGRID) [PMID 33545068]; TBC1D17 (BIND) [PMID 15924147]; TBK1 (BioGRID) [PMID 37506885]; TBXA2R (BIND) [PMID 15924147]; TCF20 (BioGRID) [PMID 35271311]; TERF2 (BioGRID) [PMID 22939629]; TFPT (BIND) [PMID 15924147]; TGFB1 (BIND) [PMID 15924147]; THRAP3 (BioGRID) [PMID 35271311]; TOP2A (BioGRID) [PMID 35271311]; TOP2B (BioGRID) [PMID 35271311]; TP53 (BioGRID) [PMID 20335021]; TPX2 (BioGRID) [PMID 35271311]; TRIB2 (IntAct/BioGRID) [PMID 32707033]; TRIM29 (BioGRID) [PMID 26381412].
HMGA1 interacts with TRIM37 (BioGRID) [PMID 32908313, 33194618]; TRIM58 (BioGRID) [PMID 34954155]; TRIM67 (BioGRID) [PMID 36215168]; TRIP10 (IntAct/BioGRID) [PMID 30021884]; TSEN34 (BIND) [PMID 15924147]; TSFM (BioGRID) [PMID 32877691]; TTN (IntAct/BioGRID) [PMID 30021884]; TTYH1 (BIND) [PMID 15924147]; TXLNA (IntAct/BioGRID) [PMID 30021884]; UBB (BioGRID) [PMID 35271311]; UBE2I (BioGRID) [PMID 22207709, 34133714]; UBE2O (BioGRID) [PMID 36273042]; UBN2 (BioGRID) [PMID 33961781]; UHRF1 (BioGRID) [PMID 35271311]; UNC79 (IntAct/BioGRID) [PMID 30021884]; UPF2 (BioGRID) [PMID 15231747]; USP10 (BioGRID) [PMID 35163710]; USP24 (BioGRID) [PMID 35163710]; USP7 (BioGRID) [PMID 35163710]; USP9X (BioGRID) [PMID 35163710]; VCAM1 (IntAct) [PMID 22623428]; VPS35 (BioGRID) [PMID 35271311]; VPS72 (BioGRID) [PMID 35271311]; VRK1 (BioGRID) [PMID 28927264]; VRK3 (BioGRID) [PMID 33961781].
HMGA1 interacts with WDR5 (BioGRID) [PMID 33022573, 35271311]; WDR89 (BioGRID) [PMID 33961781]; WEE2-AS1 (BioGRID) [PMID 36123327]; XAB2 (BIND) [PMID 15924147]; XPC (BioGRID) [PMID 33961781]; XRCC5 (BioGRID) [PMID 35271311]; XRCC6 (IntAct/BioGRID) [PMID 18850631]; YKT6 (IntAct/BioGRID) [PMID 30021884]; YWHAE (BioGRID) [PMID 35831314]; ZC3H18 (BioGRID) [PMID 29298432]; ZDHHC5 (IntAct) [PMID 31402609]; ZMYM3 (BioGRID) [PMID 35271311]; ZMYM4 (BioGRID) [PMID 35271311]; ZNF263 (BioGRID) [PMID 32051553]; ZNF280C (BioGRID) [PMID 35271311]; ZNF302 (BIND) [PMID 15924147]; ZNF330 (BioGRID) [PMID 34079125]; ZNF512 (BioGRID) [PMID 35271311]; ZNF610 (BIND) [PMID 15924147]; ZNF613 (BIND) [PMID 15924147]; ZNF644 (BioGRID) [PMID 35271311]; ZNF880 (BIND) [PMID 15924147]; ZRANB1 (BioGRID) [PMID 35944360]; ZSCAN5A (IntAct/BioGRID) [PMID 26496610].